PMC10150574__F3
Homo sapiens, Harmonizome dataset PFOCR Pathway Figure Associations 2024

Signaling through the phosphatidylinositol 3-kinase (PI3K)/AKT pathway (Pathway Figure Optical Character Recognition, )

Study: PMC10150574
Link: https://pfocr.wikipathways.org/figures/PMC10150574__F3.html
Set type: pathway
Association: protein-pathway associations extracted from figures in published literature
Measurement: association by literature curation

Genes (11):
BAD, CDC42, EGFR, GRB2, GSK3B, MDM2, MTOR, PTEN, RAC1, SRC, STAT3
